ZNF608 (zinc finger protein 608)
Homo sapiens, ChEA3 tissue library, colon

Content: genes co-expressed with the factor in samples of this tissue

Co-expressed genes (300):
PARGP1, NBPF1, AF011889.5, CCDC150P1, LDHAL6B, CASP8AP2, TAS2R12P, SMG1P6, SPDYE1, BMS1P4, PDXDC2P, SMIM10L2B, BMS1P2, IMPA1P1, ANKRD18CP, PPP2R2D, XKR7, AKAP17BP, PARG, PDPK2P, RP11-1280N14.3, TRIM17, RP11-1277A3.2, ZNF518A, AL450992.6,
RP11-100G15.12, UHRF2P1, CTD-2547E10.6, CSPG4P11, RP11-458D21.5, CTC-250P20.2, SMIM10L2A, CR848007.2, GPR61, OR7E13P, BMS1P3, KRTAP5-2, AC005779.2, UBE2Q2P2, YTHDF3, RP11-98J23.2, LDHAL6FP, BMS1P7, CTC-527H23.1, OR7E126P, ENPP7P4, GRM3, SMURF2P1, PA2G4P4, MGAM2,
RP11-96C23.11, ALG1L2, TMED11P, RPL13P6, FKBP4P1, TBC1D26, RP11-113C12.4, RP11-23J9.7, HMGN2P35, ABCB1, RP11-98L12.2, RP11-553K23.2, RP11-1396O13.1, AC130709.1, PGBD4P3, ULK4P2, PTP4A1P6, OR5BK1P, SPINK7, GPR79P, AP002884.2, OR2A1, CALR4P, OR14A2, ZNF705A,
ENPP7P2, MOXD2P, RP11-885B4.2, OR52H2P, OR6E1P, STRIP1, HMGN2P38, RP13-33H18.1, RFPL1, CTC-295J13.3, MRPL35P3, MRPS6P2, RP3-511B24.5, TTC36, ENPP7P7, RP11-403I13.4, AC007283.4, RP11-508N22.9, RP11-343C2.9, RP11-50E11.2, DEFB109B, AC090958.5, ACOT6, ZNF550, RP11-84A14.6,
GNRHR, SPDYE18, CD99P1, PRSS51, TDH, HMGN2P47, AC025263.3, TRGV1, RP13-210D15.4, RP11-119D9.4, RP11-266K4.1, RP1-172N19.1, SCAMP1, RP11-403I13.9, GIMD1, CTXN2, CTD-2313N18.7, RP11-481L19.3, CLDN34, RP11-157L3.6, RP4-614O4.11, PDZK1P1, GABARAPL3, ENPP7P3, XX-FW81066F1.2,
DEFB131A, RP11-382B18.5, DEFB109D, RPSAP41, RP11-303G3.6, RP11-481L19.2, GLUD1P6, CEACAM20, CH17-478G19.2, RP11-15B24.3, GS1-259H13.13, OR8T1P, RP13-210D15.9, CTD-2207L17.1, NBPF5P, DASS-23B5.1, PPP1R2P1, RP11-433C9.3, RP11-369J21.13, AC131097.4, RP11-262H14.11, RP11-343C2.7, ZNF839P1, RBMY2EP, AC009120.3,
AC007228.8, ERLEC1P1, GRIFIN, AP005242.1, ENPP7P1, ST3GAL1P1, ZNF883, PFN1P3, HMGB1P35, PFN1P4, GJA9, AC016582.2, IFITM4P, DEFB109A, NPM1P43, PFN1P8, SERGEF, RP11-204M4.2, UBE2L2, RP11-206L10.8, PARP4P3, ENPP7P10, ADAM20, GOLGA8M, RP11-1221G12.2,
AC144568.4, AC004381.8, SPTLC1P1, OR52V1P, MED28P7, ADAM20P1, HSFY2, KIF28P, RP11-12A20.11, AC010642.2, RP11-146B14.1, NBPF12, RP11-404P21.9, AC213203.1, RP11-141C7.5, RP11-727A23.8, BP-2171C21.2, CYP4A26P, RP11-690I21.3, PFN1P6, FIGNL2, HCG22, NUP210P3, CSNK1A1P1, NUS1P2,
LDC1P, FAM25BP, RP11-69H7.2, RPS21P4, KCNK4, OR2C3, OR5AH1P, RP3-465N24.5, FAM25G, SERTM2, ANTXRLP1, RP11-74M13.5, BAALC, CPLX3, RP11-330M2.4, SLC6A21P, AC010547.9, RGS8, RP11-214K3.25, PPP1R2P2, CTD-2666L21.1, RAB28P5, RP11-402G3.5, RP11-100G15.10, RAB40AL,
RBMY2TP, RP11-141C7.2, MT1CP, UOX, ETDB, CSPG4P13, SULT1A3, RSU1P3, RP11-307N16.6, RAB40A, PDXDC1, CCDC179, C5orf67, CEP164P1, ZCCHC18, UBE2Q2P11, RP11-572F4.1, RP11-586K12.13, PFN1P10, AGAP13P, ZNF512, CCL27, HMGN2P27, RP11-474N8.9, RP11-23J9.6,
AC055876.1, NIPA2P1, NFATC3, FAM25A, RP11-231C14.6, DCST1, ATE1OSP, RP11-495P10.10, BMS1P1, ZNF718, RP11-741G21.1, RP11-1223D19.1, CLVS2, NKX2-2, AC023908.1, RP11-12A20.13, RP11-440I14.4, RP11-402G3.3, CSPG4P5, HNRNPA1P62, RP11-192I24.1, RP5-937E21.8, AC114737.3, RP11-123K3.4, AC007875.2,
VPS11, RP11-248C1.3, BMS1P12, PGA5, AC018804.6, KRT89P, AC092835.2, PKD1L3, RP11-55J15.2, VENTXP6, RPL23AP34, ZFP90, RP11-403P17.5, RP4-777O23.3, AC000095.12, GLUD1P2, RP11-58C22.1, FBP2, SEC16B, RP11-106M3.2, SPDYE6, FAM91A3P, FSTL5, RP5-875O13.6, RP11-64D22.5
